CCL11
Homo sapiens, miEAA, miRTarBase mature

microRNAs (23):
hsa-miR-7106-5p, hsa-miR-7113-5p, hsa-miR-625-5p, hsa-miR-4739, hsa-miR-4270, hsa-miR-766-5p, hsa-miR-4716-3p, hsa-miR-4784, hsa-miR-5011-5p, hsa-miR-4756-5p, hsa-miR-4441, hsa-miR-190a-3p, hsa-miR-4685-5p, hsa-miR-6758-5p, hsa-miR-1277-5p, hsa-miR-6837-5p, hsa-miR-6794-5p, hsa-miR-1321, hsa-miR-6077, hsa-miR-6754-5p, hsa-miR-6856-5p, hsa-miR-3150b-3p, hsa-miR-148b-3p
